GO term: desensitization of G protein-coupled receptor signaling pathway
Species: Canis lupus familiaris
Database: Gene Ontology annotations
Description: The process that stops, prevents, or reduces the frequency, rate or extent of G protein-coupled receptor signaling pathway after prolonged stimulation with an agonist of the pathway.
Identifier: GO:0002029
Synonyms: desensitisation of G-protein coupled receptor protein signalling pathway; desensitization of G-protein coupled receptor protein signaling pathway
Parent terms: is a negative adaptation of signaling pathway; is a negative regulation of G protein-coupled receptor signaling pathway
Child terms with annotated genes: G protein-coupled receptor internalization (5)
Aspect: biological process
Evidence codes: IBA biological aspect of ancestor; IEA electronic annotation

Genes annotated directly (6):
- ARRB2 (arrestin beta 2): involved in, IEA
- GRK1 (G protein-coupled receptor kinase 1): involved in, IEA
- GRK2 (G protein-coupled receptor kinase 2): involved in, IBA; IEA
- GRK3 (G protein-coupled receptor kinase 3): involved in, IBA; IEA
- GRK7 (G protein-coupled receptor kinase 7): involved in, IEA
- LOC102154767 (lymphocyte antigen 6G6e-like): involved in, IBA; IEA

Further genes annotated to more specific terms (4):
ARR3, ARRB1, DRD3, SAG
